fatty acid metabolic process (GO:0006631)
Drosophila melanogaster, FlyEnrichr library GO Biological Process GeneRIF Predicted zscore

Set type: genes predicted for the term from their co-expression with genes already linked to it

Genes (47):
- Loxl2 (Lysyl oxidase-like 2)
- Or47b (Odorant receptor 47b)
- unc79 (uncoordinated 79)
- tau (tau)
- Sp1 (Sp1)
- ICA69 (Islet cell autoantigen 69 kDa)
- Or65a (Odorant receptor 65a)
- H15 (H15)
- SelG (Selenoprotein G)
- unc80 (uncoordinated 80)
- Gr64a (Gustatory receptor 64a)
- Snmp1 (Sensory neuron membrane protein 1)
- DopEcR (Dopamine/Ecdysteroid receptor)
- Gr64f (Gustatory receptor 64f)
- Orco (Odorant receptor co-receptor)
- Gr33a (Gustatory receptor 33a)
- EndoA (Endophilin A)
- boss (bride of sevenless)
- tutl (turtle)
- bdl (borderless)
- Dll (Distal-less)
- Ncc69 (sodium chloride cotransporter 69)
- ss (spineless)
- Fife (fife)
- Ggamma1 (G protein gamma subunit 1)
- Ir76b (Ionotropic receptor 76b)
- qvr (quiver)
- iav (inactive)
- na (narrow abdomen)
- Tace (tace)
- Nep1 (Neprilysin 1)
- Or83c (Odorant receptor 83c)
- Or67d (Odorant receptor 67d)
- Mmp1 (Matrix metalloproteinase 1)
- Idgf4 (Imaginal disc growth factor 4)
- Ir93a (Ionotropic receptor 93a)
- Gr64e (Gustatory receptor 64e)
- SerT (Serotonin transporter)
- Or42b (Odorant receptor 42b)
- Or92a (Odorant receptor 92a)
- Obp69a (Odorant-binding protein 69a)
- CG17919 (uncharacterized protein)
- Ir25a (Ionotropic receptor 25a)
- Nep2 (Neprilysin 2)
- Ir84a (Ionotropic receptor 84a)
- OSCP1 (Organic solute carrier partner 1)
- cpo (couch potato)
